Organism: Canis lupus familiaris
Source: Gene Ontology annotations
Aspect: molecular function
Evidence codes: IBA biological aspect of ancestor; IEA electronic annotation

Genes annotated directly (3):
- FGF17: enables, IBA; IEA
- FGF10: enables, IBA; IEA
- FGF8: enables, IBA

GO term: type 2 fibroblast growth factor receptor binding
Binding to a type 2 fibroblast growth factor receptor (FGFR2).
Identifier: GO:0005111
Synonyms: FGFR2 binding; heartless binding
Parent terms: is a fibroblast growth factor receptor binding
